Organism: Homo sapiens
Source: Enrichr library PFOCR Pathways 2023
Set type: genes read from a pathway figure of a published paper
Resource: https://pfocr.wikipathways.org/

Genes (12):
GRB2 PTEN PLP2 ELK1 SHE CRK VASP BRAF BAD JUN ILK FYN

Set: PMC7065375 F7
Study: PMC7065375
